Organism: Homo sapiens
Source: Harmonizome dataset Pathway Commons Protein-Protein Interactions
Set type: interacting protein
Association: protein-protein associations from low-throughput or high-throughput protein-protein interaction data
Measurement: association by data aggregation

Genes (227):
A2M, ACTB, ALB, ALDOA, ALPP, ANGPT2, ANKAR, ANXA2, APOD, ARL8B, ASAH1, ASB9, ASPH, ATP1A1, ATP5F1A, ATP5F1B, ATP6V0D1, ATP6V1A, ATP6V1B2, ATP6V1G2, AZU1, BMI1, BOLA2, BPNT1, CAB39,
CALB1, CALCOCO2, CALM1, CALU, CAND2, CAPN6, CDIPT, CEP290, CIAO1, CIAO2B, CKB, CKM, CNTNAP2, CPLX1, CRISPLD2, CTSG, CUL3, CYP11A1, CYP19A1, DCD, DDAH1, DDOST, DLST, DNAJA1, DNM1,
DPYSL2, DRC4, DSG1, DSP, DTD1, DYNLL1, ECH1, EEF1A1, EIF1B, EIF5A, EIF6, EMD, ENO3, ERC2, EXOC1, EXOC4, FAR1, FBXO2, FH, FLG2, FLNA, FLNC, FSCN1, FYCO1, GAPDH,
GBA1, GDI1, GDI2, GEMIN2, GEMIN4, GLB1, GNAI1, GPC4, GRB10, GSTM1, GUK1, GUSB, HADHA, HADHB, HBA2, HDAC5, HDDC2, HEATR1, HECW2, HIRIP3, HLA-B, HNRNPA2B1, HNRNPF, HRNR, HSP90AA1,
HSPA5, HSPA6, HSPA8, HSPA9, HSPB1, HSPD1, IGBP1, IGHG1, IKBKE, IPO4, IQCB1, IQGAP3, ITGA11, LDHAL6A, LOX, LPCAT2, LTN1, MAG, MAOA, MAP1B, MAPRE1, MCM6, MDH1, MDM2, MPO,
MRPL16, MSR1, MYH9, MYO1C, NAP1L1, NEFM, NUDT3, NUP188, OXCT1, PAFAH1B1, PCP4, PCP4L1, PDIA4, PEA15, PEBP1, PFDN2, PGAM1, PGD, PGK1, PLAA, PLOD1, PLOD2, PPP3R1, PRDX1, PRKDC,
PRTN3, PSMA1, PSMA2, PSMA3, PSMA4, PSMA5, PSMA6, PSMA7, PSMB1, PSMB2, PSMB3, PSMB5, PSMB6, PSMB7, PTPN11, QDPR, RAB14, RAB1A, RAB35, RAB3C, RANBP6, RCN2, RNH1, RRBP1, SCARB2,
SEC16A, SERPINH1, SGPL1, SH3BGRL2, SKIC8, SKP1, SLC25A3, SLC25A5, SLC25A6, SLC30A7, SLC5A3, SMN2, SPATA24, SQOR, STS, STXBP1, SUCLA2, SUZ12, SVOPL, SYN2, THBS1, TPI1, TPP1, TRIM21, TUBA1A,
TUBA1B, TUBA1C, TUBA4A, TUBA4B, TUBB, TUBB2A, TUBB3, TUBB4B, TUBB6, TUBB8, TWF2, TYSND1, UBA1, UBC, UBE2K, UBE2V1, UBE3B, UCHL1, UNC45A, VAMP2, VDAC1, XPOT, YBX1, YWHAB, YWHAE,
YWHAG, YWHAZ

Set: CKMT1A
creatine kinase, mitochondrial 1A. Mitochondrial creatine (MtCK) kinase is responsible for the transfer of high energy phosphate from mitochondria to the cytosolic carrier, creatine. It belongs to the creatine kinase isoenzyme family. It exists as two isoenzymes, sarcomeric MtCK and ubiquitous MtCK, encoded by separate genes. Mitochondrial creatine kinase occurs in two different oligomeric forms: dimers and octamers, in contrast to the exclusively dimeric cytosolic creatine kinase isoenzymes. Many malignant cancers with poor prognosis have shown overexpression of ubiquitous mitochondrial creatine kinase; this may be related to high energy turnover and failure to eliminate cancer cells via apoptosis. Ubiquitous mitochondrial creatine kinase has 80% homology with the coding exons of sarcomeric mitochondrial creatine kinase. Two genes located near each other on chromosome 15 have been identified which encode identical mitochondrial creatine kinase proteins. [provided by RefSeq, Jul 2008] (NCBI Entrez Gene Database, 548596)
Link: http://www.ncbi.nlm.nih.gov/gene/548596
